microRNA set: positive regulation of defense response to bacterium (GO:1900426)
Species: Mus musculus
Database: miEAA, GO Annotations indirect mature

microRNAs (14):
mmu-miR-1199-5p, mmu-miR-124-3p, mmu-miR-15a-5p, mmu-miR-1964-5p, mmu-miR-320-3p, mmu-miR-466d-5p, mmu-miR-466h-5p, mmu-miR-466i-5p, mmu-miR-466j, mmu-miR-466k, mmu-miR-466l-5p, mmu-miR-466m-5p, mmu-miR-466n-5p, mmu-miR-669m-5p
